# chronic myeloid leukemia

Organism: Xenopus tropicalis
Source: Alliance of Genome Resources disease annotations
Evidence codes: IEA electronic annotation

A myeloid leukemia that is characterized by over production of white blood cells.

Associated genes (72):
- abcc2 (ATP binding cassette subfamily C member 2): implicated via orthology, IEA based on ABCC2 (Hsa)
- abcg2 (ATP binding cassette subfamily G member 2 (Junior blood group)): implicated via orthology, IEA based on ABCG2 (Hsa)
- abl1 (ABL proto-oncogene 1, non-receptor tyrosine kinase): implicated via orthology, IEA based on ABL1 (Hsa) | marker via orthology, IEA based on ABL1 (Hsa)
- ace (angiotensin I converting enzyme): marker via orthology, IEA based on ACE (Hsa)
- agt (angiotensinogen): marker via orthology, IEA based on AGT (Hsa)
- akt1 (AKT serine/threonine kinase 1): implicated via orthology, IEA based on AKT1 (Hsa)
- bcl2l1 (BCL2 like 1): implicated via orthology, IEA based on BCL2L1 (Hsa)
- bcr (BCR, RhoGEF and GTPase activating protein): implicated via orthology, IEA based on BCR (Hsa)
- casp6 (caspase 6): marker via orthology, IEA based on CASP6 (Hsa)
- cd36 (CD36 molecule (CD36 blood group)): marker via orthology, IEA based on CD36 (Hsa)
- cd36l (CD36 molecule (thrombospondin receptor)-like): marker via orthology, IEA based on CD36 (Hsa)
- cd40 (CD40 molecule, TNF receptor superfamily member 5): marker via orthology, IEA based on CD40 (Hsa)
- cdkn1b (cyclin-dependent kinase inhibitor 1B (p27, Kip1)): marker via orthology, IEA based on CDKN1B (Hsa)
- cdkn2b (cyclin-dependent kinase inhibitor 2B): marker via orthology, IEA based on CDKN2A (Hsa)
- chordc1 (cysteine and histidine rich domain containing 1): implicated via orthology, IEA based on Chordc1 (Mmu)
- crkl (v-crk avian sarcoma virus CT10 oncogene homolog-like): implicated via orthology, IEA based on CRKL (Hsa)
- cyp1a1 (cytochrome P450 family 1 subfamily A member 1): implicated via orthology, IEA based on CYP1A1 (Hsa)
- cyp3a4 (cytochrome P450 family 3 subfamily A member 4, gene 1): implicated via orthology, IEA based on CYP3A5 (Hsa)
- cyp3a4.2 (cytochrome P450 family 3 subfamily A member 4, gene 2): implicated via orthology, IEA based on CYP3A5 (Hsa)
- cyp3a5 (cytochrome P450 family 3 subfamily A member 5): implicated via orthology, IEA based on CYP3A5 (Hsa)
- dnmt1 (DNA methyltransferase 1): marker via orthology, IEA based on DNMT1 (Hsa)
- dnmt3a (DNA (cytosine-5-)-methyltransferase 3 alpha): marker via orthology, IEA based on DNMT3A (Hsa)
- e2f1 (E2F transcription factor 1): marker via orthology, IEA based on E2F1 (Hsa)
- ercc1 (excision repair cross-complementation group 1): implicated via orthology, IEA based on ERCC1 (Hsa)
- ercc2 (excision repair cross-complementation group 2): implicated via orthology, IEA based on ERCC2 (Hsa)
- ezh2 (enhancer of zeste 2 polycomb repressive complex 2 subunit): marker via orthology, IEA based on EZH2 (Hsa)
- fas (Fas cell surface death receptor): implicated via orthology, IEA based on FAS (Hsa)
- faslg (Fas ligand): implicated via orthology, IEA based on FASLG (Hsa)
- fcgr1 (Fc receptor, IgG, high affinity I): marker via orthology, IEA based on FCGR2A (Hsa)
- fcrla (high affinity immunoglobulin gamma Fc receptor I): marker via orthology, IEA based on FCGR2A (Hsa)
- fcrlb (Fc receptor like B): marker via orthology, IEA based on FCGR2A (Hsa)
- fgfr3 (fibroblast growth factor receptor 3 (achondroplasia, thanatophoric dwarfism)): marker via orthology, IEA based on FGFR3 (Hsa)
- gab2 (GRB2 associated binding protein 2): marker via orthology, IEA based on GAB2 (Hsa)
- gfi1 (growth factor independent 1 transcription repressor): marker via orthology, IEA based on GFI1 (Hsa)
- gfi1b (growth factor independent 1B transcription repressor): marker via orthology, IEA based on GFI1B (Hsa)
- gpx1 (glutathione peroxidase 1): implicated via orthology, IEA based on GPX1 (Hsa)
- hes1 (hes family bHLH transcription factor 1): implicated via orthology, IEA based on Hes1 (Rno)
- hmox1 (heme oxygenase 1): marker via orthology, IEA based on HMOX1 (Hsa)
- il10 (interleukin 10): implicated via orthology, IEA based on IL10 (Hsa)
- il1b (interleukin 1 beta): marker via orthology, IEA based on IL1B (Hsa)
- LOC100487054 (cytochrome P450 3A29): implicated via orthology, IEA based on CYP3A5 (Hsa)
- LOC100487846 (cytochrome P450 3A8): implicated via orthology, IEA based on CYP3A5 (Hsa)
- LOC100494132 (Fc receptor-like protein 6): marker via orthology, IEA based on FCGR2A (Hsa)
- LOC100494460 (Fc receptor-like protein 2): marker via orthology, IEA based on FCGR2A (Hsa)
- LOC105946938 (interleukin-1 beta-like): marker via orthology, IEA based on IL1B (Hsa)
- LOC116406858 (high affinity immunoglobulin gamma Fc receptor I-like): marker via orthology, IEA based on FCGR2A (Hsa)
- LOC116406860 (Fc receptor-like protein 3): marker via orthology, IEA based on FCGR2A (Hsa)
- mdm2 (MDM2 proto-oncogene): implicated via orthology, IEA based on MDM2 (Hsa)
- meis1 (Meis homeobox 1): implicated via orthology, IEA based on CUP9 (Sce)
- meis2 (Meis homeobox 2): implicated via orthology, IEA based on CUP9 (Sce)
- meis3 (Meis homeobox 3): implicated via orthology, IEA based on CUP9 (Sce)
- mhc2-daa (major histocompatibility complex, class II, DA alpha): implicated via orthology, IEA based on HLA-DQA1 (Hsa)
- mhc2-dab (major histocompatibility complex, class II, DA beta): implicated via orthology, IEA based on HLA-DQB1 (Hsa)
- mthfr (methylenetetrahydrofolate reductase (NAD(P)H)): implicated via orthology, IEA based on MTHFR (Hsa)
- ncstn (nicastrin): implicated via orthology, IEA based on Ncstn (Mmu)
- nqo1 (NAD(P)H dehydrogenase, quinone 1): implicated via orthology, IEA based on NQO1 (Hsa)
- pecam1 (platelet and endothelial cell adhesion molecule 1): marker via orthology, IEA based on PECAM1 (Hsa)
- pknox1 (PBX/knotted 1 homeobox 1): implicated via orthology, IEA based on CUP9 (Sce)
- pknox2 (PBX/knotted 1 homeobox 2): implicated via orthology, IEA based on CUP9 (Sce)
- sh2b3 (SH2B adaptor protein 3): implicated via orthology, IEA based on Sh2b3 (Mmu)
- sipa1 (signal-induced proliferation-associated 1): implicated via orthology, IEA based on Sipa1 (Mmu)
- smad4 (SMAD family member 4): marker via orthology, IEA based on SMAD4 (Hsa)
- srsf1 (serine/arginine-rich splicing factor 1): marker via orthology, IEA based on SRSF1 (Hsa)
- stat5b (signal transducer and activator of transcription 5B): marker via orthology, IEA based on STAT5A (Hsa)
- tcn2 (transcobalamin 2): marker via orthology, IEA based on TCN2 (Hsa)
- tert (telomerase reverse transcriptase): marker via orthology, IEA based on TERT (Hsa)
- tgfb1 (transforming growth factor beta 1): marker via orthology, IEA based on TGFB1 (Hsa)
- usp15 (ubiquitin specific peptidase 15): marker via orthology, IEA based on USP15 (Hsa)
- vegfa (vascular endothelial growth factor A): implicated via orthology, IEA based on VEGFA (Hsa)
- vegfb (vascular endothelial growth factor B): implicated via orthology, IEA based on VEGFA (Hsa)
- XB5960289 (provisional ortholog of Fc receptor like 4): marker via orthology, IEA based on FCGR2A (Hsa)
- xrcc1 (X-ray repair complementing defective repair in Chinese hamster cells 1): implicated via orthology, IEA based on XRCC1 (Hsa)

Further genes annotated to more specific terms (1):
- irf8 (interferon regulatory factor 8)

Identifier: DOID:8552
Synonyms: chronic granulocytic leukaemia; chronic granulocytic leukemia; chronic granulocytic leukemias; chronic myelocytic leukemia; chronic myelocytic leukemias; chronic myelogenous leukaemia
Parent terms: is a myeloid neoplasm; is a myeloid leukemia
Child terms with annotated genes: familial chronic myelocytic leukemia-like syndrome (1)
